# stem cell division

Organism: Macaca mulatta
Source: Gene Ontology annotations
Aspect: biological process
Evidence codes: IEA electronic annotation

The self-renewing division of a stem cell. A stem cell is an undifferentiated cell, in the embryo or adult, that can undergo unlimited division and give rise to one or several different cell types.

Genes annotated directly: involved in, IEA (4):
- CUL3 (cullin 3)
- WWTR1 (WW domain containing transcription regulator 1)
- LIF (LIF interleukin 6 family cytokine)
- GNL3 (G protein nucleolar 3)

Further genes annotated to more specific terms (5):
FUT9, ING2, STRA8, TGFB2, ZFP36L2

Identifier: GO:0017145
Synonyms: stem cell renewal
Parent terms: is a cell division
Child terms with annotated genes: germ-line stem cell division (2); somatic stem cell division (3); asymmetric stem cell division (2)
